# SPIB (Spi-B transcription factor) (part 1 of 2)

Organism: Homo sapiens
Source: UniBind robust binding sites
Method: ChIP-seq peaks with a well-placed motif match, within 1000 bases of a transcription start site; from most of the collection's experiments

Genes with a site, most supported first (4984):
MIR200B, TAS1R3, AURKAIP1, ENSG00000274481, NADK, GNB1, GNB1-DT, MORN1, RER1, WRAP73, KCNAB2, RPL22, RERE, ENSG00000232912, ENO1, ENO1-AS1, SLC2A5, MIR34AHG, LNCTAM34A, SLC25A33, PIK3CD, AL357140.4, RNU6-37P, DFFA, ENSG00000253086,
MFN2, AL096840.2, RNU6-777P, EFHD2, LOC124903852, CASP9, DNAJC16, AL121992.3, SLC25A34, ENSG00000237938, ENSG00000234607, CPLANE2, SZRD1, PADI2, RCC2, ENSG00000290096, ALDH4A1, UBR4, ENSG00000158747, MICOS10, MICOS10-DT, ENSG00000270136, PLA2G2D, ENSG00000226664, DDOST,
HP1BP3, EIF4G3, ECE1, ECE1-AS1, CDC42, ENSG00000285752, C1QB, ID3, LOC107984928, GALE, FUCA1, CNR2, SRSF10, ENSG00000229162, RUNX3, MTFR1L, AL020996.1, PDIK1L, SH3BGRL3, CD52, UBXN11, DHDDS, RPS6KA1, GPN2, NR0B2,
TMEM222, SYTL1, WASF2, STX12, AL020997.2, ENSG00000289576, PTAFR, PHACTR4, TAF12, AL360012.1, RNU11, Y_RNA, SRSF4, LAPTM5, PTP4A2, CCDC28B, MTMR9LP, ENSG00000290045, FAM167B, LCK, HDAC1, RBBP4, TSLIG1, YARS1, RPL18AP4,
MIR3605, PHC2, ENSG00000233246, TMEM35B, ENSG00000284773, ZMYM6, ENSG00000271741, STK40, GNL2, YRDC, C1orf122, MTF1, ENSG00000230955, AKIRIN1, LOC130932201, LINC02811, CAP1, ZMPSTE24, ENSG00000259943, ENSG00000290111, SMAP2, NFYC, ENSG00000272145, RN7SL326P, CTPS1,
AC093151.8, ZMYND12, PPCS, CCDC30, EBNA1BP2, CFAP57, MIR6733, ELOVL1, ENSG00000288772, MED8, SZT2, ATP6V0B, ENSG00000285649, DMAP1, RNU6-369P, DYNLT4, BTBD19, ENSG00000290041, RNU5E-6P, TESK2, ENSG00000288208, MMACHC, CCDC163, PRDX1, AKR1A1,
GPBP1L1, KLHL27, PIK3R3, ENSG00000291138, ATPAF1, EFCAB14, STIL, ELAVL4, ENSG00000230585, CDKN2C, FAF1, LINC01562, OSBPL9, SCP2, ENSG00000230138, NDC1, DHCR24, ENSG00000233203, AC096536.2, MIR4422HG, OMA1, AL035411.3, ENSG00000237352, HSD52, MIR4711,
NFIA, TM2D1, ITGB3BP, EFCAB7, AL445205.1, AL513493.1, IL23R, AL353771.1, ZRANB2, ZRANB2-DT, NEGR1, LRRIQ3, FPGT, FPGT-TNNI3K, AC135803.1, LOC100421400, FUBP1, LINC01361, PRKACB, ENSG00000271576, CTBS, ENSG00000284882, DNAI3, CLCA1, CLCA4-AS1,
GTF2B, RN7SL692P, DR1, ENSG00000223745, ENSG00000224093, BCAR3, DNTTIP2, RWDD3, RWDD3-DT, PLPPR5, FRRS1, CDC14A, VCAM1, OLFM3, MIR7852, ENSG00000226822, SLC25A24, AL359258.2, ENSG00000280186, EEIG2, TMEM167B-DT, AL356488.2, SCARNA2, MYBPHL, PSMA5,
GNAI3, ENSG00000290117, AMPD2, EPS8L3, AL450468.1, KCNA2, CD53, DENND2D, ENSG00000227179, RNU6-792P, TMIGD3, ADORA3, MIR4256, PHTF1, PTPN22, TRIM33, CSDE1, SLC22A15, ATP1A1, AL390066.2, AL390066.1, IGSF3, CD2, MIR942, ENSG00000203855,
RNVU1-15, NUDT17, PEX11B, GNRHR2, LIX1L-AS1, RBM8A, ENSG00000280778, TXNIP, HJV, CCT8P1, ANP32E, APH1A, C1orf54, RPRD2, MCL1, LOC107985203, CTSS, SETDB1, MINDY1, LYSMD1, ENSG00000163156, RFX5, RFX5-AS1, OAZ3, S100A10,
S100A11, KPRP, SPRR2A, LORICRIN, S100A5, CHTOP, ENSG00000271853, AL162258.2, ENSG00000289935, DENND4B, MIR190B, UBAP2L, LTAP1, HAX1, ATP8B2, IL6R-AS1, KCNN3, PBXIP1, SHC1, CKS1B, MIR4258, TRIM46, ASH1L, MSTO1, ASH1L-AS1,
DAP3, YY1AP1, GON4L, SYT11, RXFP4, ARHGEF2, ARHGEF2-AS2, MIR9-1HG, MIR9-1, MEF2D, AL365181.3, BCAN-AS2, HDGF, FCRL5, VDAC1P9, CD1D, CD1E, OR6K2, OR10AA1P, MNDA, AIM2, ENSG00000196266, ENSG00000290105, PIGM, PEA15,
SLAMF6, CD84, SLAMF7, F11R, USF1, ENSG00000289121, ARHGAP30, KLHDC9, UFC1, MIR5187, CFAP126, ENSG00000288670, FCRLA, ENSG00000225719, TMCO1, ENSG00000224358, ENSG00000234142, POGK, GPA33, RCSD1, AL031733.2, MPC2, DCAF6, BLZF1, NME7,
SELL, ENSG00000288139, GORAB, GORAB-AS1, Z97200.1, ENSG00000231424, Z97198.1, RPL26P11, DARS2, CENPL, ZBTB37, GAS5, RNA5SP67, RC3H1, RC3H1-DT, RABGAP1L, TNN, ENSG00000260990, AL590723.1, COP1, ENSG00000236021, ENSG00000120341, C1orf220, FAM20B, ENSG00000232750,
ABL2, AXDND1, LOC128071543, TOR1AIP1, AL353708.3, RPS24P5, MR1, ENSG00000289573, SMG7, SMG7-AS1, NCF2, ENSG00000289099, RGL1, ARPC5, COLGALT2, RNU7-13P, NIBAN1, IVNS1ABP, ENSG00000273004, PLA2G4A, RGS18, LOC107985241, ENSG00000228687, DENND1B, KIF14,
DDX59, DDX59-AS1, NAV1, ARL8A, LGR6, ENSG00000288925, BTG2, BTG2-DT, ZC3H11A, ENSG00000226330, RBBP5, RNU6-418P, ENSG00000236942, RAB29, SLC41A1, ENSG00000286619, ENSG00000285417, RHEX, IKBKE, RASSF5, IL10, IL19, FCMR, FCAMR, CD55,
ENSG00000236911, CD46, MIR205HG, TRAF3IP3, C1orf74, RNU5A-8P, LINC00467, ENSG00000287033, ENSG00000288738, LPGAT1-AS1, ENSG00000233626, DTL, INTS7, LINC02608, PACC1, ENSG00000237980, VASH2, PROX1, PROX1-AS1, LINC02869, ENSG00000228536, RAB3GAP2, BROX, AIDA, FBXO28,
ENSG00000289962, TMEM63A, H3-3A, ENSG00000270598, ENSG00000223282, ITPKB-IT1, PSEN2, COQ8A, ENSG00000280157, AL136379.1, IBA57, IBA57-DT, TAF5L, FAM89A, SPRTN, EXOC8, DISC1, MAP10, MAP3K21, KCNK1, MIR4427, SLC35F3, COA6, COA6-AS1, LINC01132,
ENSG00000286263, LINC02971, LNCATV, ENSG00000258082, RBM34, ENSG00000289114, ENSG00000229291, GPR137B, LGALS8, LGALS8-AS1, KMO, MAP1LC3C, ZBTB18, ENSG00000289439, COX20, BX323046.2, DRC8, ENSG00000272195, SMYD3, TFB2M, CNST, NLRP3, GCSAML, PITRM1, AC025822.2,
RNU6-163P, ENSG00000291045, ENSG00000270427, GDI2, AL596094.1, RPL32P23, MIR3155A, MIR3155B, LINC02642, CELF2, ENSG00000230322, UPF2, CDC123, NUDT5, LOC105376419, FAM107B, LOC105376429, DCLRE1C, FTLP19, VIM, ARL5B, LINC02643, MLLT10, SKIDA1, DNAJC1,
ENSG00000279631, COMMD3, COMMD3-BMI1, ENSG00000279029, APBB1IP, ABI1, ACBD5, AL160291.1, RAB18, SVIL, MAP3K8, ENSG00000289874, LOC105376478, ENSG00000289898, LOC105376479, LINC02644, ZEB1, ZEB1-AS1, KIF5B, CCDC7, ENSG00000286409, ENSG00000228816, ITGB1, ITGB1-DT, LINC00838,
RNU7-77P, CREM, HNRNPF, ZNF485, CAP1P2, NCOA4, ENSG00000248682, ARHGAP22, WDFY4, TMEM273, SLC16A9, ANK3, ZNF365, ENSG00000285837, LOC283045, LOC124902436, EGR2, NRBF2, JMJD1C, ENSG00000227173, AL133551.1, DDX21, VPS26A, HK1, TACR2,
LOC124902444, ENSG00000230526, ENSG00000289592, ZSWIM8, ENSG00000232342, SAMD8, ENSG00000227271, ZMIZ1-AS1, ANXA11, PRXL2A, TSPAN14, GHITM, LDB3, RNU1-19P, SNCG, MMRN2, LIPN, STAMBPL1, FAS, ACTA2, ENSG00000275693, IFIT3, ENSG00000232229, ENSG00000280560, LINC01375,
ENSG00000228938, BTAF1, CPEB3, EXOC6, MYOF, CEP55, AL157396.1, HELLS, ENTPD1, AL365273.1, BLNK, PIK3AP1, RNU6-1274P, LCOR, FRAT2, ENSG00000225850, RRP12, AL355490.2, PYROXD2, HPS1, HPS1-AS1, ENSG00000289758, SLC25A28, PAX2, LZTS2,
LINC01514, FBXW4, AC010789.2, LDB1, PPRC1, GBF1, NFKB2, GSTO2, MIR4482, ITPRIP, LINC02661, DUSP5, SHOC2, BBIP1, GPAM, ACSL5, ZDHHC6, VTI1A, LOC103344931, RPS15AP30, CASP7, TRUB1, ENSG00000205433, AL513324.1, FAM204A,
LINC00867, LOC124900296, RGS10, RPS8P4, SEC23IP, LINC02930, ENSG00000226864, ABRAXAS2, AL731577.2, ENSG00000289280, BCCIP, UROS, MKI67, LRRC27, STK32C, AL451069.2, MIR202HG, MIR202, FUOM, BET1L, RIC8A, MIR6743, ENSG00000289568, ENSG00000255533, IFITM3,
AC136475.5, TNNI2, LSP1, MIR483, CD81, TSSC4, ZNF195, RHOG, STIM1, STIM1-AS1, AC090587.2, MMP26, OR51A7, OR52S1P, HBG2, HBE1, TRIM34, TRIM5, SMPD1, TAF10, OR2AG2, ZNF215, AC087280.2, SYT9-AS1, TRIM66,
RPL27A, DENND2B, AMPD3, LOC124902629, ENSG00000289919, BTBD10, AC021269.3, RNA5SP331, PSMA1, ENSG00000256206, CALCB, RPS13, HPS5, GTF2H1, TSG101, ENSG00000289499, MRGPRX11P, ZDHHC13, E2F8, ENSG00000279266, FANCF, BBOX1, AL078612.1, EIF3M, QSER1,
TCP11L1, AL049629.1, LMO2, CAT, ELF5, EHF, PDHX, ENSG00000289526, AL133330.1, TRIM44, WEE2P1, ENSG00000241228, ENSG00000255109, MIR670, HSD17B12, ENSG00000246250, ACCS, CD82, CD82-AS1, LOC105376650, ENSG00000254427, AC103855.3, ENSG00000255519, DGKZ, MIR3160-1,
MIR3160-2, NR1H3, ACP2, MADD, SLC39A13, FNBP4, SLC43A1, CLP1, ZDHHC5, SELENOH, ENSG00000254732, ENSG00000254749, OR5B2, ENSG00000255299, LPXN, ENSG00000254786, FAM111A, MPEG1, AP002358.1, PFPLP, MS4A6A, MS4A4E, MS4A7, MS4A14, MS4A1,
SLC15A3, CYB561A3, TMEM216, LOC105369329, MYRF-AS1, TMEM258, FEN1, MIR611, FADS1, FTH1, ENSG00000279491, INCENP, AP002793.1, UBXN1, HNRNPUL2, HNRNPUL2-BSCL2, TTC9C, POLR2G, LGALS12, ENSG00000270269, ENSG00000271100, SPINDOC, MARK2, OTUB1, TRPT1,
NUDT22, FKBP2, LOC114841035, PPP1R14B, PPP1R14B-AS1, CCDC88B, LOC102723878, LINC02724, NRXN2, SF1, ENSG00000269038, MEN1, MIR194-2HG, MRPL49, FAU, TIGD3, NEAT1, ENSG00000278050, ENSG00000278144, ENSG00000290026, EHBP1L1, ENSG00000289339, MAP3K11, SIPA1, CFL1,
BANF1, EIF1AD, SF3B2, RAB1B, YIF1A, LOC124900311, RBM14, RBM14-RBM4, SPTBN2, KDM2A, ANKRD13D, POLD4, AP003419.2, TBC1D10C, AIP, PITPNM1, NDUFV1, NDUFV1-DT, UNC93B1, ALDH3B1, C11orf24, LOC105369363, AP000808.1, TPCN2, CTTN,
ENSG00000246889, IL18BP, NUMA1, LRRC51, LRTOMT, LAMTOR1, ANAPC15, MIR139, ARAP1, AP002761.2, P2RY6, ENSG00000256681, DNAJB13, UCP2, AP003717.4, RNF169, NEU3, RPS3, SNORD15A, SERPINH1, UVRAG, ENSG00000255507, AP001189.5, LINC02757, CAPN5,
PAK1, AP002812.2, INTS4, ENSG00000288538, NARS2-AS1, TENM4, MIR4300HG, PRCP, PCF11, ANKRD42, CCDC83, ENSG00000279742, PICALM, ENSG00000254699, EED, CTSC, LOC101929174, ENSG00000261645, ENSG00000279684, CEP295, ENDOD1, LOC107984377, FAM76B, CEP57, ARHGAP42,
CEP126, ANGPTL5, RPS6P17, ENSG00000270868, BIRC3, BIRC2, ENSG00000288833, TMEM123, TMEM123-DT, PDGFD, CASP1, ALKBH8, SLC35F2, RAB39A, NPAT, ATM, ENSG00000270423, ENSG00000290078, AP003973.2, ENSG00000270202, LOC100132078, ENSG00000255286, TIMM8B, SDHD, ENSG00000255292,
ENSG00000214264, PTS, HTR3A, LINC02703, ENSG00000235910, PAFAH1B2, ENSG00000254678, PCSK7, RNF214, CEP164, AP000892.1, AP000757.2, JAML, MPZL3, CD3D, UBE4A, PHLDB1, ENSG00000255422, COX7CP3, CXCR5, BCL9L, RPS25, TRAPPC4, ENSG00000283704, DPAGT1,
ENSG00000289124, DRC12, ENSG00000254854, ENSG00000289391, SORL1, SORL1-AS1, MIR100HG, AP002762.2, HSPA8, AP000926.2, OR8B6P, SPA17, SIAE, ENSG00000255045, ESAM-AS1, MSANTD2, MSANTD2-AS1, CCDC15, CCDC15-DT, TIRAP, FLI1, LOC101929538, KCNJ1, PRDM10, PRDM10-DT,
ST14, ZBTB44, ZBTB44-DT, AP002856.3, SLC6A12, NINJ2, NINJ2-AS1, WNK1, RAD52, WNT5B, CACNA2D4, ITFG2, ITFG2-AS1, ENSG00000258325, ENSG00000242444, TIGAR, ENSG00000272921, LPAR5, ZNF384, ENSG00000289303, COPS7A, AC125494.3, ENSG00000288814, MLF2, LAG3,
PTPN6, C1RL, C1RL-AS1, CD163, CLEC4C, RPS20P28, NECAP1, CLEC4A, FAM90A1, ALG1L10P, CLEC6A, AICDA, PHC1, M6PR, AC006581.1, LOC374443, ENSG00000213443, CLECL1P, CD69, CLEC7A, KLRK1-AS1, LINC02366, DDX55P1, ENSG00000256237, ETV6,
BCL2L14, BORCS5, LOH12CR2, APOLD1, LOC124903100, LINC01559, HMGN1P23, ENSG00000255749, ENSG00000214772, AC007655.1, ERP27, ARHGDIB, ENSG00000256283, PTPRO, MGST1, PLEKHA5, RECQL, GOLT1B, SOX5, LINC00477, ENSG00000256852, LOC124902897, RN7SL38P, BRI3P2, IRAG2,
LINC02909, AC023510.1, MIR4302, RASSF8, SSPN-AS1, AC022509.4, ITPR2, ENSG00000271418, STK38L, KLHL42, MANSC4, LINC02387, ENSG00000276058, DNM1L, AC023158.1, ENSG00000257680, LINC02400, AC090630.1, YAF2, PPHLN1, PUS7L, IRAK4, TWF1, ANO6, ENSG00000273015,
KNOP1P2, SCAF11, SLC38A2, AC025031.4, AMIGO2, PCED1B, MIR4698, PCED1B-AS1, AC008083.3, HDAC7, AC121338.1, VDR, ATP6V1FP2, OR5BT1P, DDX23, RND1, WNT1, PRKAG1, TUBA1B, ENSG00000258017, SPATS2, PRPF40B, FMNL3, TMBIM6, NCKAP5L,
BCDIN3D-AS1, GPD1, COX14, AC074032.1, CERS5, LIMA1, TMT1A, ENSG00000289695, SLC11A2, CSRNP2, BIN2, CELA1, SLC4A8, GALNT6, SCN8A, ACVRL1, ACVR1B, TAMALIN, NR4A1, AC025259.1, KRT71, ENSG00000241146, KRT8, CSAD, ZNF740,
ITGB7, PFDN5, ENSG00000288663, MYG1, MYG1-AS1, AAAS, ENSG00000273658, PCBP2-OT1, MAP3K12, CISTR, HOXC4, SMUG1, SCAT2, ZNF385A, NCKAP1L, AC068789.1, TESPA1, OR10A7, OR10AE3P, ENSG00000289965, ORMDL2, SARNP, ENSG00000257390, PYM1, AC025162.2,
DGKA, IKZF4, RPL41, ZC3H10, MYL6, MYL6B-AS1, SLC39A5, PAN2, TIMELESS, ATP5F1B, NACA, HSD17B6, PRIM1, STAT6, GLI1, ARHGAP9, OS9, MIR6759, CTDSP2, LINC02388, SLC16A7, USP15, MIR6125, MIRLET7IHG, MIRLET7I,
LINC01465, AC048341.2, PPM1H, KICS2, ENSG00000243024, OOEPP2, HMGA2-AS1, LLPH, LLPH-DT, CPM, ENSG00000289283, ENSG00000258168, AC025575.1, TSPAN8, LOC124902964, ZFC3H1, THAP2, RAB21, ATXN7L3B, AC025257.1, GLIPR1, ENSG00000198923, AC011611.2, ENSG00000258077, ENSG00000257839,
RN7SKP172, BBS10, ZDHHC17, PPP1R12A, PPP1R12A-AS1, PPFIA2-AS2, NTS, ENSG00000257897, ENSG00000257820, AC010201.3, ENSG00000139323, POC1B-GALNT4, ENSG00000258224, LINC01619, BTG1, ENSG00000245904, LINC02391, CLLU1, ENSG00000266923, ENSG00000205056, PLEKHG7, AC138123.1, LINC02412, CRADD, PLXNC1,
AC073655.3, AC073655.2, CEP83, CEP83-DT, TMCC3, RNU6-735P, USP44, PGAM1P5, AC007513.1, TMPO, ENSG00000202249, DRAM1, RPL9P24, IGF1, ENSG00000257254, TTC41P, HSP90B1, MIR3652, SLC41A2, ALDH1L2, WASHC4, APPL2, AC078874.1, C12orf75, AC079174.1,
TCP11L2, POLR3B, RPL30P12, PRDM4-AS1, WSCD2, CMKLR1, SART3, TMEM119, SELPLG, MIR4496, RNU7-169P, CORO1C, KCTD10, UBE3B, GLTP, AC007834.1, AC084876.1, GIT2, ANKRD13A, ENSG00000280426, C12orf76, ARPC3, PPTC7, PPP1CC, SH2B3,
ERP29, TMEM116, NAA25, TRAFD1, RPL7AP60, RPL6, PTPN11, OAS1, OAS3, RPS15AP32, DTX1, SLC8B1, PLBD2, ENSG00000257935, MAP1LC3B2, SPRING1, RNFT2, ENSG00000290033, FBXW8, FBXO21, RFC5, TAOK3, PRKAB1, PRKAB1-AS1, CIT,
BICDL1, RAB35, RAB35-AS1, PXN, RNU4-1, SRSF9, MLXIP, CCDC62, ENSG00000280138, SBNO1, SBNO1-AS1, MIR8072, RILPL2, SNRNP35, DDX55, GTF2H3, EIF2B1, ENSG00000286092, ATP6V0A2, ENSG00000280300, DNAH10, ENSG00000280354, ENSG00000279334, NCOR2, UBC,
MIR5188, AC122688.2, ENSG00000256630, PUS1, ENSG00000255992, FBRSL1, ZNF26, TPTE2-AS1, LOC105370109, RPLP1P13, LINC00327, C1QTNF9, RPL26P34, LINC00463, MTMR6, CDK8, MTIF3, ENSG00000289827, ENSG00000186184, PAN3, ENSG00000261485, POMP, ENSG00000289569, SLC46A3, ALOX5AP,
HSPH1, ENSG00000215515, RNY1P4, AL390071.1, NDE1P2, FOXO1, SLC25A15, ELF1, WBP4, CCDC122, LACC1, GTF2F2, ENSG00000251015, LCP1, RUBCNL, RNU2-6P, SUCLA2, MED4, RB1, RB1-DT, ENSG00000287599, ENSG00000233456, LINC00462, FNDC3A, AL161421.1,
CAB39L, DLEU2, TRIM13, MIR3613, AL137060.3, ENSG00000176124, MIR5693, INTS6, RPS4XP16, INTS6-AS1, MIR4703, NEK3, VPS36, CKAP2, CKAP2-DT, ENSG00000290856, ENSG00000250299, ENSG00000273784, SUGT1, SUGT1-DT, AL159156.1, RNA5SP31, ENSG00000225249, ENSG00000226554, RIOK3P1,
TBC1D4, COMMD6, LOC124903185, SLAIN1, MIR3665, ENSG00000225579, NDFIP2, NDFIP2-AS1, LINC01038, AL445604.1, ENSG00000285699, RPL29P29, ENSG00000232885, ENSG00000289878, ENSG00000234267, IPO5, FTLP8, DOCK9, UBAC2, UBAC2-AS1, RN7SKP9, GPR18, GPR183, AL139035.2, CLYBL-AS2,
LOC107984574, TMTC4, TPP2, ERCC5, DAOA, ENSG00000227248, TNFSF13B, LINC03082, MIR8073, ING1, RPL21P107, ENSG00000233644, LAMP1, ADPRHL1, GAS6, GAS6-DT, ENSG00000258806, CCNB1IP1, TEP1, ENSG00000259162, ENSG00000291038, PNP, AL355075.3, RPS26P9, RNASE6,
NDRG2, HNRNPC, TRAV14DV4, TRAV22, TRAV26-1, TRAV31, TRAV35, TRAV36DV7, TRDV2, TRDD3, TRDJ3, TRAJ57, TRAJ56, TRAJ54, TRAJ53, TRAJ52, TRAJ39, TRAJ32, TRAJ31, TRAJ26, TRAJ24, TRAJ23, TRAJ13, TRAJ12, TRAJ11,
TRAJ10, ENSG00000259003, ENSG00000259054, LOC100421646, SLC7A7, LRP10, C14orf93, PSMB5, ACIN1, HOMEZ, NGDN, AL136419.2, PCK2, NRL, EMC9, IRF9, TM9SF1, ENSG00000288820, CHMP4A, ENSG00000254692, GMPR2, NEDD8, NEDD8-MDP1, TINF2, ENSG00000289979,
CIDEB, LTB4R2, CTSG, FOXG1, LINC01551, ENSG00000257126, LINC02282, ENSG00000258038, LOC100420424, G2E3, SCFD1, GPR33, ENSG00000258474, EAPP, RPL23AP8, BAZ1A-AS1, NFKBIA, PAX9, FBXO33, LOC105370460, KLHL28, TOGARAM1, FKBP3, FANCM, MIS18BP1,
RPL36AL, MGAT2, ARF6, MIR6076, ENSG00000214900, ENSG00000289531, MAP4K5, ATL1, TMX1, GNG2, TXNDC16, GPR137C, AL163953.1, CNIH1, SOCS4, WDHD1, FBXO34, FBXO34-AS1, ENSG00000271484, PELI2, AL138995.1, PSMA3, TIMM9, KIAA0586, DAAM1,
PPM1A, LOC101927702, AL390816.1, RHOJ, PPP2R5E, ENSG00000261242, WDR89, LOC105370532, ZBTB25, ZBTB1, MAX-AS1, AL355076.2, FUT8, ENSG00000276116, MIR625, ATP6V1D, EIF2S1, TMEM229B, ZFYVE26, ENSG00000258623, ZFP36L1, SLC39A9, ERH, COX16, SIPA1L1-AS1,
SIPA1L1, MIR7843, PSEN1, LINC02274, PTGR2, ENSG00000258653, ABCD4, AC005479.2, AC013451.2, DLST, FOS, JDP2, ENSG00000259319, ENSG00000289918, RNA5SP387, ENSG00000280494, FLVCR2, GPATCH2L, AC016526.4, AC016526.2, IRF2BPL, AC007686.3, AHSA1, VIPAS39, ENSG00000258668,
CEP128, RPL17P3, ENSG00000258826, ZC3H14, ENSG00000283627, EFCAB11, ENSG00000259053, TDP1, PSMC1, ENSG00000275198, DGLUCY, AL135818.1, AL135818.2, CCDC88C, TRIP11, SERPINA9, DICER1, DICER1-AS1, SYNE3, SYNE3-AS1, LOC124903372, ENSG00000259084, ENSG00000275033, TCL1A, BDKRB1,
SLC25A29, WARS1, WDR25, ENSG00000258404, PPP2R5C, ENSG00000259088, ENSG00000259161, EXOC3L4, EIF5, ENSG00000291313, PLD4, CRIP1, ENSG00000257341, ENSG00000288726, RYR3-DT, AQR, ZNF770, DPH6, DPH6-DT, MEIS2, ENSG00000288808, RASGRP1, ENSG00000175779, LOC105370777, BMF,
RPLP0P10, RNA5SP392, RAD51, RAD51-AS1, C15orf62, DNAJC17, ZFYVE19, ENSG00000251161, OIP5, NUSAP1, MGA, ZNF106, SNAP23, TMEM62, FRMD5, RNU1-78P, SORD, SLC28A2-AS1, AC051619.11, ENSG00000259433, AFG2B, ENSG00000179362, BLOC1S6, ENSG00000260170, SECISBP2L,
ATP8B4, GABPB1, ENSG00000244879, GABPB1-IT1, SPPL2A, AP4E1, ENSG00000273674, ENSG00000259709, MYO5A, ARPP19, ATOSA, ENSG00000287500, RSL24D1, ENSG00000261072, LINC00926, RNF111, CCNB2, AC092868.2, BNIP2, ENSG00000259238, ANXA2, ICE2, RORA-AS1, VPS13C, ENSG00000259251,
ENSG00000259466, FBXL22, HERC1, PPIB, ZNF609, AC100830.3, AC069368.2, SPG21, MAP2K1, ZWILCH, RPL4, LINC01169, ENSG00000259347, AAGAB, IQCH, C15orf61, IQCH-AS1, PAQR5, ENSG00000245750, ENSG00000260173, PKM, TMEM202, BBS4, HIGD2B, ENSG00000259691,
STOML1, PML, ENSG00000286696, UBL7, UBL7-DT, ARID3B, CSK, MIR4513, PPCDC, ENSG00000260152, AC105137.2, ISL2, RN7SL278P, AC090181.2, CHRNA5, MORF4L1, TMED3, ST20-MTHFS, ENSG00000288604, BCL2A1, LOC100420205, ENSG00000279719, ENSG00000270919, MIR5572, RNU6-380P,
TLNRD1, IL16, ENSG00000286488, SNHG21, AC105339.6, AC115102.1, SEC11A, ENSG00000291212, ENSG00000259375, DET1, ENSG00000173867, MIR7-2, MIR3529, ISG20, FANCI, ZNF710, IDH2, ENSG00000259685, SEMA4B, GDPGP1, CIB1, ENSG00000284626, NGRN, ENSG00000275674, IQGAP1,
AC103739.1, RN7SL363P, FES, UNC45A, PRC1-AS1, ENSG00000258741, FTLP20, ENSG00000272888, CHD2, AC108457.1, ENSG00000258754, ENSG00000258785, ENSG00000289464, ENSG00000287321, AC015660.5, MEF2A, RNU6-181P, LINS1, ASB7, LRRK1, ALDH1A3-AS1, TM2D3, ENSG00000289028, RHOT2, JMJD8,
CIAO3, MSLN, ENSG00000279930, CRAMP1, MRPS34, MSRB1, TRAF7, SNHG19, ECI1, AMDHD2, LOC101929566, KREMEN2, MMP25, ZNF213, ZNF213-AS1, LINC00921, ENSG00000290183, NAA60, ENSG00000263212, TFAP4, MGRN1, ENSG00000285952, AC027277.2, LOC105371079, CIITA,
RMI2, LOC105371083, ZC3H7A, AC010654.1, RSL1D1, ENSG00000263307, ENSG00000241641, ENSG00000175604, ARL6IP1, ENSG00000260342, SYT17, GDE1, ACSM3, LYRM1, LOC107984888, DNAH3, UQCRC2, AC092119.2, PALB2, DCTN5, AC008870.1, PLK1, MIR1273H, RBBP6, LOC100421173,
ZKSCAN2, ZKSCAN2-DT, AC093516.1, NSMCE1-DT, IL4R, IL21R, APOBR, CLN3, C16orf54, AC009133.3, MAZ, AC009133.4, ENSG00000238045, PAGR1, ENSG00000281348, TBX6, YPEL3, YPEL3-DT, CORO1A, ENSG00000261416, TBC1D10B, SEPTIN1, DCTPP1, ITGAL, ENSG00000261332,
ZNF785, AC093249.2, FBRS, SRCAP, SRCAP-AS1, AC106886.3, MIR762HG, BCL7C, MIR762, CTF1, ORAI3, ENSG00000261487, ZNF668, ZNF646, FUS, PYCARD, PYCARD-AS1, TRIM72, ITGAM, ENSG00000289930, ITGAX, ITGAD, ARMC5, AC026471.1, AHSP,
ZNF267, SHCBP1, PHKB, ITFG1, EIF4BP5, LONP2, Metazoa_SRP, ADCY7, ENSG00000261092, CHD9, HERPUD1, AC012181.1, ARL2BP, CCL22, CX3CL1, CCL17, CIAPIN1, COQ9, ADGRG5, CFAP20, ENSG00000260927, CFAP263, RNU6-1110P, AC009118.1, NDRG4,
CNOT1, SLC38A7, BEAN1-AS1, ENSG00000260851, CIAO2B, CES2, CBFB, E2F4, FBXL9P, TMEM208, ATP6V0D1, ATP6V0D1-DT, CTCF, LOC100505942, PSMB10, SLC12A4, DPEP2, ENSG00000289618, NFATC3, PLA2G15, RNU6-1262P, SLC7A6OS, PRMT7, RNA5SP429, RNU6-898P,
CHTF8, DERPC, NIP7, COG8, ENSG00000260156, VAC14, CMTR2, LOC102723786, CHST4, TAT-AS1, PMFBP1, ENSG00000279591, ZFHX3, PSMD7, PSMD7-DT, MLKL, ZNRF1, LDHD, AC009054.2, CNTNAP4, WWOX, ENSG00000280190, ENSG00000260479, DYNLRB2, ENSG00000259867,
AC099524.1, ENSG00000289733, ENSG00000197943, HSD17B2, LOC101928446, ENSG00000261471, AC092275.1, LOC100422319, AC092723.5, ENSG00000268804, MAP1LC3B, AC126696.1, IL17C, CYBA, SNAI3, LOC101927793, ENSG00000261226, HIC1, ENSG00000262810, MNT, ENSG00000262903, P2RX5, P2RX5-TAX1BP3, HASPIN, CAMKK1,
ATP2A3, MYBBP1A, GGT6, ARRB2, ZMYND15, CXCL16, GP1BA, PFN1, SPAG7, CAMTA2, AC004771.3, ENSG00000262678, ZNF232, ZNF232-AS1, SCIMP, RNASEK-C17orf49, BACC1, PHF23, GABARAP, ENSG00000279641, EIF5A, NEURL4, ENSG00000224647, EIF4A1, ENSG00000264772,
CD68, MPDU1, MPDU1-AS1, GUCY2D, TMEM107, ENSG00000266824, ENSG00000279152, ODF4, RPL26, ENSG00000263809, ENSG00000288750, PIK3R5, PIK3R5-DT, AC005291.2, SCO1, ADPRM, AC068442.1, MYOCD-AS1, AC005277.2, AC005224.2, TRPV2, AC093484.2, LINC02090, ENSG00000274836, ALKBH5,
FLII, AC127537.1, SMCR8, TOP3A, TRIM16L, ENSG00000230607, AKAP10, AC004702.1, TMEM11-DT, LOC124903956, KSR1, LOC124900393, ENSG00000266190, SLC13A2, UNC119, SUPT6H, SDF2, PROCA1, NEK8, PHF12, PIPOX, ENSG00000263709, LOC100421028, ENSG00000264031, SSH2,
EFCAB5, AC005562.1, ENSG00000248121, ENSG00000290395, AC127024.2, AC138207.9, ENSG00000290858, EVI2B, NF1, ENSG00000265118, MIR4725, MIR365B, LOC105371734, AC024614.2, RFFL, SLFN12L, AC015911.2, RASL10B, RPL23, SNORA21, RPL19, MED1, RNU6-233P, STARD3, ERBB2,
PGAP3, IKZF3, IGFBP4, LOC105371773, CCR7, ENSG00000279775, ENSG00000291165, KRT13, NKIRAS2, DNAJC7, RAB5C, ENSG00000267261, ENSG00000267658, STAT5A, STAT5B, PSMC3IP, AC067852.5, TUBG1, RETREG3, MIR6780A, AC100793.4, RAMP2, RAMP2-AS1, RPL27, DHX8,
WHSC1L2P, ITGA2B, FZD2, EFTUD2, DNAAF19, KIF18B, ENSG00000267334, FMNL1, ENSG00000267121, KPNB1, KPNB1-DT, TBKBP1, AC018521.3, ENSG00000263798, CDK5RAP3, HOXB5, ABI3, GNGT2, ENSG00000249176, MRPL27, EME1, ANKRD40, NME1-NME2, NME1, MBTD1,
UTP18, C17orf67, MSI2, CCDC182, RN7SKP94, CUEDC1, AC015813.1, SRSF1, ENSG00000266086, ENSG00000279069, TSPOAP1, MIR142, MIR4736, TSPOAP1-AS1, SUPT4H1, MTMR4, ENSG00000289147, RNU1-108P, RAD51C, TEX14, IGBP1C, PRR11, SKA2, SMG8, YPEL2,
CLTC, AC091271.1, HEATR6, WFDC21P, USP32, CHCT1, AC005972.3, MAP3K3, LIMD2, STRADA, CD79B, ENSG00000285947, MILR1, DDX5, CEP95, SMURF2, RGS9, PITPNC1, SLC16A6, ARSG, PRKAR1A, FAM20A, MAP2K6, ENSG00000267653, AC007423.1,
RNU7-155P, ENSG00000227036, TTYH2, MGC16275, CD300A, CD300LB, LOC107985074, CD300LD, RAB37, NHERF1, ENSG00000266036, MIR3615, NAT9, SLC38A12, SUMO2, GRB2, ENSG00000265342, ERLN, UNC13D, WBP2, AC087289.5, AC087289.2, EXOC7, MFSD11, SEC14L1,
ENSG00000267737, SOCS3, SOCS3-DT, PGS1, SCAT1, ENSG00000289922, AC022966.2, LINC01978, EIF4A3, ENSG00000279259, AC127496.3, ENSG00000260005, SLC38A10, AC139149.1, CCDC137, OXLD1, HGS, ARL16, MAFG, CSNK1D, ENSG00000287737, AC132938.2, CYBC1, AP001178.3, EMILIN2,
ENSG00000289061, MYL12A, AP005329.3, DLGAP1-AS6, AP001496.1, LOC112577592, MTCL1, GACAT2, NDUFV2, ENSG00000265257, ENSG00000288939, RALBP1, LINC01254, LOC101927410, PIEZO2, GNAL, CHMP1B, MPPE1, AP001269.4, ENSG00000266955, ENSG00000267292, CEP76, PSMG2, PTPN2, CEP192,
ENSG00000266969, ENSG00000279275, LDLRAD4, RNMT, MIMS1, ROCK1, RNU6-702P, RBBP8, MIR4741, RIOK3, TTC39C, ENSG00000263862, LOC105372042, AC090506.1, B4GALT6, TRAPPC8, AC009831.1, ENSG00000228835, MAPRE2, ZNF397, ZNF24, INO80C, ENSG00000267140, ENSG00000289891, GALNT1,
MIR3975, AC090220.1, ELP2, SLC39A6, ENSG00000288917, ENSG00000280365, AC091151.1, ARK2N, SMAD2, C18orf32, AC100778.2, AC100778.3, MIR1539, RPL17-C18orf32, RPL17, SNORD58B, MYO5B, CFAP53, CXXC1, LINC01630, AC016383.2, MBD2, TCF4, ENSG00000267325, LINC01416,
AC012301.2, AC090340.1, ATP8B1-AS1, NEDD4L, LOC105372143, LINC03110, AC040963.1, MC4R, RPL17P44, BCL2, VPS4B, LINC01538, TMX3, AC022035.1, CD226, ENSG00000278971, ZNF407, ZNF407-AS1, AC015819.2, PTGR3, ENSG00000266312, ENSG00000266844, LOC100421527, AC107892.1, ENSG00000279637,
AC021594.2, PARD6G-AS1, ARID3A, CNN2, ENSG00000279753, ARHGAP45, SBNO2, DAZAP1, RPS15, C19orf25, AC012615.1, ADAT3, SCAMP4, CSNK1G2, AC092068.2, AC092068.1, MIR7850, DOHH, SIRT6, ANKRD24, EBI3, TIPE1, MYDGF, MIR4747, DUS3L,
CLPP, AC011491.3, GTF2F1, ENSG00000214347, MIR6790, DENND1C, TRIP10, GPR108, VAV1, ARHGEF18, STXBP2, FCER2, LRRC8E, RNA5SP463, NFILZ, ZNF317, ZNF699, FBXL12, OLFM2, DNMT1, ICAM1, ICAM4, CDC37, MIR1181, KEAP1,
CDKN2D, TMED1, C19orf38, YIPF2, TIMM29, ZNF653, ENSG00000267477, WDR83OS, ENSG00000269590, AC018761.3, DNASE2, AC020934.2, DAND5, LYL1, STX10, IER2, ENSG00000267582, MIR27A, MIR23A, MIR24-2, RFX1, ASF1B, ADGRL1-AS1, PKN1, DNAJB1,
CLEC17A, ADGRE3, ZNF333, CYP4F3, TPM4, AC008894.1, RAB8A, HSH2D, FAM32A, ENSG00000289333, ENSG00000290070, ENSG00000279748, AC008764.7, MYO9B, HAUS8, USE1, ANKLE1, DDA1, GTPBP3, NIBAN3, FCHO1, ARRDC2, ENSG00000273654, IL12RB1, PIK3R2,
ENSG00000268173, ENSG00000269145, CIST1, PDE4C, GDF15, LRRC25, UPF1, GMIP, ATP13A1, ZNF675, AC005580.1, AC093074.1, AC005307.1, ERVE-5, ENSG00000283403, LOC100420587, AC007795.1, LINC00906, DPY19L3, DPY19L3-DT, AC008738.1, GRAMD1A, LSR, HAMP, ENSG00000289845,
CD22, FFAR1, LINC01531, ENSG00000288731, ENSG00000289246, COX6B1, ZBTB32, IGFLR1, U2AF1L4, ENSG00000188223, PSENEN, ENSG00000267120, ENSG00000280194, SDHAF1, ZNF566, ZNF566-AS1, ZNF383, SIPA1L3, WDR87, AC008395.1, CATSPERG, RASGRP4, MAP4K1, LGALS4, AC011455.1
